Relations of Homo sapiens SERPINA7 in MSigDB transcription factor motif sets, through Pathway Commons

SERPINA7 has its expression controlled by CEBPA; CEBPB; HNF1A.